# ZNF230 (zinc finger protein 230)

Organism: Homo sapiens
Source: TransmiR v3, ChIP-seq

Level 1: binding at a predicted promoter (12):
hsa-mir-1302-10, hsa-mir-26a-1, hsa-mir-12136, hsa-mir-1302-3, hsa-mir-4441, hsa-mir-4485, hsa-mir-2467, hsa-mir-626, hsa-mir-7-3, hsa-mir-340, hsa-mir-4440, hsa-mir-4793

Level 2: binding at a promoter supported by high-throughput data (9):
hsa-mir-636 hsa-mir-5001 hsa-mir-5000 hsa-mir-3680-1 hsa-mir-3121 hsa-mir-4503 hsa-mir-6859-3 hsa-mir-2909 hsa-mir-1253
